# CCDC85A

Organism: Homo sapiens
Source: miEAA, NPInter mature

microRNAs (46):
hsa-miR-103a-2-5p, hsa-miR-107, hsa-miR-1179, hsa-miR-1246, hsa-miR-138-1-3p, hsa-miR-181a-3p, hsa-miR-181b-5p, hsa-miR-181c-3p, hsa-miR-181d-5p, hsa-miR-203a-3p, hsa-miR-2053, hsa-miR-2054, hsa-miR-21-3p, hsa-miR-219a-1-3p, hsa-miR-219a-2-3p, hsa-miR-25-3p, hsa-miR-300, hsa-miR-302a-3p, hsa-miR-3159, hsa-miR-32-3p, hsa-miR-338-3p, hsa-miR-33a-3p, hsa-miR-363-3p, hsa-miR-367-3p, hsa-miR-374a-3p,
hsa-miR-374b-3p, hsa-miR-381-3p, hsa-miR-410-3p, hsa-miR-424-3p, hsa-miR-4262, hsa-miR-4272, hsa-miR-4307, hsa-miR-4317, hsa-miR-454-3p, hsa-miR-485-3p, hsa-miR-489-3p, hsa-miR-513a-3p, hsa-miR-517-5p, hsa-miR-548c-3p, hsa-miR-569, hsa-miR-579-3p, hsa-miR-616-3p, hsa-miR-653-5p, hsa-miR-92a-1-5p, hsa-miR-92b-3p, hsa-miR-944
